# Pindolol

Organism: Homo sapiens
Source: Harmonizome dataset CTD Gene-Chemical Interactions
Set type: chemical
Association: gene-chemical associations by manual literature curation
Measurement: association by literature curation

A member of the class of indols which is the 2-hydroxy-3-(isopropylamino)propyl ether derivative of 1H-indol-4-ol. (Chemical Entities of Biological Interest Ontology, CHEBI_8214)

Genes (10):
ADRB2 ADRB1 PRL AGT MAPK1 MAPK3 ADRB3 HTR1B REN HTR1A

Link: http://ctdbase.org/detail.go?type=chem&acc=D010869
